# Ulobetasol propionate

Organism: Homo sapiens
Source: DSigDB
Evidence: PubChem bioassay activity

Targets (4):
- AHR (aryl hydrocarbon receptor): Potency 3.3491 uM
- AR (androgen receptor): Potency 0.0007 uM; Ratio Potency (uM) 0.952052 uM; Potency 1.693 uM; Ratio Potency (uM) 11.9856 uM
- NR3C1 (nuclear receptor subfamily 3 group C member 1): Ratio Potency (uM) 0.00065081 uM
- TDP1 (tyrosyl-DNA phosphodiesterase 1): Potency 18.8375 uM
